Disease: Fanconi anemia complementation group B
Species: Homo sapiens
Database: Alliance of Genome Resources disease annotations
Description: A Fanconi anemia that has material basis in mutation in the FANCB gene on chromosome Xp22.
Identifier: DOID:0111098
Synonyms: FA2; FACB; FANCB; Fanconi pancytopenia type 2
Parent terms: is a X-linked recessive disease; is a Fanconi anemia
Evidence codes: IAGP association of genotype and phenotype

Associated genes (1):
- FANCB (FA complementation group B): implicated, IAGP
